Hepatitis C virus (isolate Glasgow): curated Gene Ontology annotations
Source: UniProt-GOA
Evidence codes: IDA direct assay; IPI physical interaction; ISS sequence or structural similarity

protein binding (molecular function, GO:0005515)
- Q5EG65 (Genome polyprotein): enables, IPI with UniProtKB:O00571 (occurs in host cell cytoplasm) PMID:10329544

host cell cytoplasm (cellular component, GO:0030430)
- Q5EG65: located in, ISS; colocalizes with, IDA PMID:10329544

host cell endoplasmic reticulum membrane (cellular component, GO:0044167)
- Q5EG65: located in, ISS

host cell lipid droplet (cellular component, GO:0044186)
- Q5EG65: located in, ISS

host cell mitochondrial membrane (cellular component, GO:0044191)
- Q5EG65: located in, ISS

host cell mitochondrion (cellular component, GO:0033650)
- Q5EG65: located in, ISS

host cell nucleus (cellular component, GO:0042025)
- Q5EG65: located in, ISS

host cell perinuclear region of cytoplasm (cellular component, GO:0044220)
- Q5EG65: colocalizes with, IDA PMID:10329544

host cell plasma membrane (cellular component, GO:0020002)
- Q5EG65: located in, ISS
